# spiracular histoblast nest abdominal 3

Organism: Drosophila melanogaster
Source: FlyBase phenotype annotations (phenotypic class, or the anatomical structure affected)

Histoblast nest of abdominal segment 3. It forms an attachment between the epidermis and the spiracle in the larva (Hartenstein, 1993) and generates the spiracle and perispiracular epidermis of the adult during metamorphosis (Ninov et al., 2007).

Genes whose perturbation gives this phenotype (1):
- Egfr (Epidermal growth factor receptor): Egfr<f7> PMID:28306127; Egfr<top-CA> PMID:28306127

Identifier: FBbt:00001829
Parent terms: is a spiracular histoblast nest abdominal; part of larval abdominal segment 3
